Organism: Homo sapiens
Source: ChEA3 tissue library, adipose
Content: genes co-expressed with the factor in samples of this tissue

Co-expressed genes (300):
NFU1P1, RP11-283C24.2, AD000091.3, HMGN2P6, RP11-82H13.2, AP000936.1, RPL24P7, CTA-85E5.6, CCNHP1, RPS17P5, AC008753.3, BTF3P9, RP11-3J10.7, RP11-681N23.1, RPL10AP2, COL23A1, HSPE1P3, LDHBP2, AC104843.3, RP5-1009N12.1, AC007919.18, RPL41P2, SNX5P1, GS1-184P14.2, RP11-399D15.1,
RP11-796G6.1, NKD2, RP11-321A17.3, PSPC1P2, HMGN1P35, SNRPFP1, PCSK9, FDX1P1, RP11-761N21.2, GLRXP3, RP11-107F6.4, RPS27P25, RPL36AP15, DUXAP6, RPL5P24, PPIAP3, RP11-355O1.7, AC079776.4, LL0XNC01-221F2.2, TMA16P1, UBL4B, RPS2P48, TIMCCP1, EEF1A1P1, RP11-60C6.5,
RP11-48B14.1, HMGN2P31, RP11-16L9.1, RANP1, EEF1B2P3, RPL23AP69, AC011043.2, AC011841.1, RP13-444K19.1, EEF1B2P6, RPL21P131, LDHAP7, ACSL5, IL6STP1, LDHAP5, RP4-641G12.4, URGCP-MRPS24, FABP5P11, RP11-345J13.1, RP11-462L8.2, BMS1P15, RPL12P43, MYLKP1, RPL10AP6, RPL17P22,
AC005251.3, PPIAP9, TMEM97, RP11-393N4.2, AC004453.8, MTCO1P14, RPS3AP29, RP11-740N7.4, PGDP1, TGIF2-RAB5IF, VANGL1, RP11-415K20.1, EIF2S3B, SLCO4C1, RPL21P127, HSP90AA2P, RP11-79E3.1, TOB2P1, RPL5P9, RPL7AP7, HSPA8P5, RPL37P6, CTD-2014B16.2, HSPA8P9, RPS15AP40,
EEF1GP2, RP11-64K12.1, RP5-961K14.1, RP11-553N16.1, RP11-10G12.1, STK32A, RPL5P12, RP11-247I13.3, GFPT1, RPS7P14, HMGB1P10, RP3-337H4.6, RP11-165H4.2, RPS4XP11, WDR45BP1, ATF4P3, CTD-2270N23.1, SLC22A23, KIF7, APEX2, AC013470.6, PSME2P2, RPL12P38, AC112229.1, PTGES3L-AARSD1,
RP11-53I6.1, RPS3AP26, RP11-436H11.1, FABP5P10, PGD, HNRNPA1P61, RP11-510M2.7, RP11-641D5.1, TPT1P6, ARMC10P1, GPD1L, RPL5P18, RP11-1396O13.2, RP11-889L3.4, COX6A1P2, RP11-146N23.1, AB019441.29, TRIM60P14, HMGN2P17, ALG1L6P, WDR41, CFAP144P1, AQP3, DENND10P1, RPL29P22,
HADHAP1, RPL37P1, RP11-144L1.8, CTD-2192J16.15, COA7, RP11-120J4.1, RPS23P2, SQLE, RP5-1057J7.1, ST6GALNAC4, CTB-63M22.1, EEF1GP5, NPM1P24, MEIS3P2, MRPL50P2, RP11-325L12.3, CTD-3035D6.1, PM20D1, NUS1, RP1-40G4P.1, TUB, EIF3FP1, LOC102723475, RPL24P2, RHCE,
TAF7L, RP11-123J14.1, SNTG1, GPX7, MOSPD2, ALX1, CHRM4, RP11-130L8.3, RP11-133K1.1, RPL7P33, RPL6P30, RP11-329A14.1, RPS23P9, RP11-288G3.4, CTD-2073O6.1, NOP16, AC000089.3, RPS4XP22, G6PD, RPSAP14, SLC3A2, RPL7AP56, RP11-941H19.1, RP11-390K5.1, DAMA-236L13.20,
FCRLB, GDF11, RPS6P25, RP11-3D23.1, RPS6P22, RPL21P12, NPM1P12, AC006386.1, AC012005.1, RPL36AP55, PHB1P3, RP11-83M16.3, NPM1P45, RPL7AP23, RPL23AP59, CROT, YWHAZP5, RP11-392P7.1, GGCT, RPL23AP31, RP11-344P13.3, RPL3P4, AL133244.1, TXNP5, SLC38A8,
ABHD14A-ACY1, ZDHHC9, SKP1P1, CTD-2033A16.2, CTC-326K19.6, RP11-685B14.1, RPL7AP31, GPX1P2, RP3-347M6.1, RPL3P7, RPL5P3, AC010240.2, MRPL30P1, RPL5P23, RP11-428J1.2, AC005740.3, UQCRHL, KYAT3, RP11-15E1.6, DLAT, NRCAM, PAQR9, RP11-122G18.7, ATF4P4, STOM,
RP11-183G22.1, RPL34P18, RP11-24C14.1, HSPA8P1, RP11-778D9.4, RP11-151F5.2, RP11-57C19.2, ADAMTS7P3, SELENOI, AC079250.1, FABP5P7, RP11-134K1.2, RP1-278E11.3, RPL7L1P11, PREP, TPT1P3, PHTF1, DDIT4L, ST13P4, RPL11P5, RPS15P5, RPS3AP44, AC011530.4, C1DP1, FIBCD1,
SHC1, RPS9, RP5-890O15.3, CH507-9B2.4, FDPSP5, AC144530.1, RP11-174O3.1, TPMTP1, RP11-436J20.1, RPSAP49, RP11-115D7.3, RP11-1348G14.1, BNIP3P1, EEF1A1P8, FTH1P4, FADS2, EEF1GP8, EEF2, RETREG1, RPSAP19, HMGCS1, ACACA, ADAM12, NACAP5, CRIPTOP7

Transcription factor: TCF24 (transcription factor 24)
